Gene list: REACTOME_TRANSCRIPTIONAL_REGULATION_BY_SMALL_RNAS
Species: Homo sapiens
Database: MSigDB 2026.2.Hs, Reactome pathways
Description: Transcriptional regulation by small RNAs
Exact source: R-HSA-5578749

Members (76):
AGO1, AGO2, H2AB1, H2AC14, H2AC18, H2AC19, H2AC20, H2AC4, H2AC6, H2AC7, H2AC8, H2AJ, H2AX, H2AZ2, H2BC1, H2BC10, H2BC11, H2BC12, H2BC12L, H2BC13, H2BC14, H2BC15, H2BC17, H2BC21, H2BC26,
H2BC3, H2BC4, H2BC5, H2BC6, H2BC7, H2BC8, H2BC9, H3-3A, H3-3B, H3C1, H3C10, H3C11, H3C12, H3C13, H3C14, H3C15, H3C2, H3C3, H3C4, H3C6, H3C7, H3C8, H4C1, H4C11, H4C12,
H4C13, H4C14, H4C15, H4C16, H4C2, H4C3, H4C4, H4C5, H4C6, H4C8, H4C9, IPO8, POLR2A, POLR2B, POLR2C, POLR2D, POLR2E, POLR2F, POLR2G, POLR2H, POLR2I, POLR2J, POLR2K, POLR2L, RAN,
TNRC6A
